PIN1
Homo sapiens, Harmonizome dataset Hub Proteins Protein-Protein Interactions

peptidylprolyl cis/trans isomerase, NIMA-interacting 1. Peptidyl-prolyl cis/trans isomerases (PPIases) catalyze the cis/trans isomerization of peptidyl-prolyl peptide bonds. This gene encodes one of the PPIases, which specifically binds to phosphorylated ser/thr-pro motifs to catalytically regulate the post-phosphorylation conformation of its substrates. The conformational regulation catalyzed by this PPIase has a profound impact on key proteins involved in the regulation of cell growth, genotoxic and other stress responses, the immune response, induction and maintenance of pluripotency, germ cell development, neuronal differentiation, and survival. This enzyme also plays a key role in the pathogenesis of Alzheimer's disease and many cancers. Multiple alternatively spliced transcript variants have been found for this gene.[provided by RefSeq, Jun 2011] (NCBI Entrez Gene Database, 5300)

Link: http://www.ncbi.nlm.nih.gov/gene/5300
Set type: hub protein
Association: protein-hub protein associations from aggregated protein-protein interaction data
Measurement: association by data aggregation

Genes (135):
EIF1B CDK9 MCL1 MDFI ABCB1 AURKB CTNNB1 AURKA RNPS1 MAPT SREK1 HNRNPU TBC1D4 GGA2 MYT1 VHL RAI1 NEK6 WEE2 HNRNPC FASLG PRPF8 CSNK2A2 CHAMP1 MTFR1
TRAF6 TUT1 XRCC6 RPS6KB1 TOP2A DDX24 FOS SMAD2 UBQLN4 PAK2 HADHA RARA PRKAB1 CCNK HNRNPH1 DDB1 U2AF2 FOXO4 CCNE1 RAB4A G3BP1 AP2A1 SRSF11 TFG AATF
SUPT5H TP53BP1 THRAP3 DDX3X PLK1 NCOA3 VIRMA HNRNPK SRRM2 STAT3 ZCCHC10 EFTUD2 SNCAIP APP CDC25C CSNK2A1 PTPN1 GPAA1 SRRM1 PKM WEE1 STIL CAPRIN1 UBB TRAF2
CDK11B LEPR PRRC1 KIF20B WRNIP1 DAB2 FTSJ1 PIM1 PRKCZ BCLAF1 SOX3 CDK12 CDK11A HLA-C BCL2 REPS1 GPHN CDK2 CDK1 POLR2A TP53 SHC1 ETV6 PTOV1 JUN
ZMIZ2 MED1 PABPC1 RELA CDC27 NONO SFPQ SMAD3 TSC22D4 NFATC2 TLE3 SOCS3 MYB DDX5 CSNK2B SNCA SNRNP200 PRKACA EPB41 KLHL20 PKMYT1 DHX15 CCNB1 RPL4 G3BP2
UBC CHPF RBPMS RAF1 IRF3 DDX17 DAXX RBBP8 MAP1S BTK
